Gene list: Ganglioside GD2 (d18:1/24:1(15Z))
Species: Homo sapiens
Database: Harmonizome dataset HMDB Metabolites of Enzymes
Link: http://www.hmdb.ca/metabolites/HMDB04929
Set type: metabolite
Association: protein-metabolite associations by manual literature curation
Measurement: association by literature curation

Genes (39):
- PIGL (phosphatidylinositol glycan anchor biosynthesis class L)
- CD1E (CD1e molecule)
- B3GNT5 (UDP-GlcNAc:betaGal beta-1,3-N-acetylglucosaminyltransferase 5)
- PIGW (phosphatidylinositol glycan anchor biosynthesis class W)
- PIGC (phosphatidylinositol glycan anchor biosynthesis class C)
- CD1B (CD1b molecule)
- PIGO (phosphatidylinositol glycan anchor biosynthesis class O)
- PIGA (phosphatidylinositol glycan anchor biosynthesis class A)
- CD1D (CD1d molecule)
- PIGS (phosphatidylinositol glycan anchor biosynthesis class S)
- PIGN (phosphatidylinositol glycan anchor biosynthesis class N)
- PIGV (phosphatidylinositol glycan anchor biosynthesis class V)
- PIGY (phosphatidylinositol glycan anchor biosynthesis class Y)
- CD1A (CD1a molecule)
- PIGB (phosphatidylinositol glycan anchor biosynthesis class B)
- LBP (lipopolysaccharide binding protein)
- PIGX (phosphatidylinositol glycan anchor biosynthesis class X)
- GM2A (ganglioside GM2 activator)
- GBGT1 (globoside alpha-1,3-N-acetylgalactosaminyltransferase 1 (FORS blood group))
- PIGM (phosphatidylinositol glycan anchor biosynthesis class M)
- PIGH (phosphatidylinositol glycan anchor biosynthesis class H)
- GBA2 (glucosylceramidase beta 2)
- PLEKHA8P1 (pleckstrin homology domain containing A8 pseudogene 1)
- GPAA1 (glycosylphosphatidylinositol anchor attachment 1)
- NPC2 (NPC intracellular cholesterol transporter 2)
- CPTP (ceramide-1-phosphate transfer protein)
- PIGZ (phosphatidylinositol glycan anchor biosynthesis class Z (Gwada blood group))
- PIGP (phosphatidylinositol glycan anchor biosynthesis class P)
- GLTPD2 (glycolipid transfer protein domain containing 2)
- B3GALT5 (beta-1,3-galactosyltransferase 5)
- CD1C (CD1c molecule)
- PIGK (phosphatidylinositol glycan anchor biosynthesis class K)
- PIGG (phosphatidylinositol glycan anchor biosynthesis class G (EMM blood group))
- PIGQ (phosphatidylinositol glycan anchor biosynthesis class Q)
- PIGT (phosphatidylinositol glycan anchor biosynthesis class T)
- PIGF (phosphatidylinositol glycan anchor biosynthesis class F)
- PIGU (phosphatidylinositol glycan anchor biosynthesis class U)
- PLEKHA8 (pleckstrin homology domain containing A8)
- GLTP (glycolipid transfer protein)
